Dursun-Ozgul neurodevelopmental syndrome
Xenopus tropicalis, Alliance of Genome Resources disease annotations

An autosomal recessive intellectual developmental disorder characterized by varying degrees of developmental disability, epilepsy, and movement disorders that has material basis in homozygous mutation in the ELFN1 gene on chromosome 7p22.

Identifier: DOID:0070792
Synonyms: DONDS
Parent terms: is a autosomal recessive intellectual developmental disorder
Evidence codes: IEA electronic annotation

Associated genes (1):
- elfn1 (extracellular leucine-rich repeat and fibronectin type III domain containing 1): implicated via orthology, IEA based on ELFN1 (Hsa)
